GO term: positive regulation of gene expression, epigenetic
Species: Sus scrofa
Database: Gene Ontology annotations
Description: An epigenetic process that increases gene expression at specific genomic regions through chromatin remodeling either by modifying higher order chromatin fiber structure, nucleosomal histones, or the cytosine DNA demethylation.
Identifier: GO:0141137
Synonyms: activation of gene expression, epigenetic; up regulation of gene expression, epigenetic; up-regulation of gene expression, epigenetic; upregulation of gene expression, epigenetic
Parent terms: is a positive regulation of gene expression; is a epigenetic regulation of gene expression
Child terms with annotated genes: transcription initiation-coupled chromatin remodeling (38)
Aspect: biological process
Evidence codes: IEA electronic annotation

Genes annotated directly (2):
- ALKBH1 (alkB homolog 1, histone H2A dioxygenase): involved in, IEA
- ALKBH4 (alkB homolog 4, lysine demethylase): involved in, IEA

Further genes annotated to more specific terms (38):
AICDA, APEX1, APOBEC1, APOBEC2, ARID5B, ASH2L, ATAD2, ATAD2B, ATF2, BRD7, CTCFL, DPY30, EGR1, EP300, FAM47E, GLYR1, HEMK2, KAT7, KDM5A, KMT2A, LOC100624836, MEN1, MYOCD, PADI2, PHF2,
PRMT3, RBBP5, RBM14, SMARCA4, SMARCB1, SMARCD1, SPHK2, SPI1, STBD1, TET1, TRMT112, VPS72, ZNHIT1
